GO term: Delta24(24-1) sterol reductase activity
Species: Aspergillus nidulans FGSC A4
Database: Gene Ontology annotations
Description: Catalysis of the reaction: ergosterol + NADP+ = ergosta-5,7,22,24(24(1))-tetraen-3beta-ol + H+ + NADPH.
Identifier: GO:0000246
Synonyms: D24(24-1)-sterol reductase activity; sterol delta-24(28) methylene reductase activity; sterol delta-24(28) reductase activity
Parent terms: is a oxidoreductase activity, acting on the CH-CH group of donors, NAD or NADP as acceptor
Aspect: molecular function
Evidence codes: IBA biological aspect of ancestor; IEA electronic annotation

Genes annotated directly (3):
- ANIA_08967 (FAD-binding oxidoreductase): enables, IBA
- erg4 (c-24(28) sterol reductase): enables, IBA; IEA
- erg4A (c-24(28) sterol reductase): enables, IBA; IEA
